ABprpppap
Caenorhabditis elegans, WormBase anatomy annotations

embryonic cell

Identifier: WBbt:0006237
Parent terms: is a embryonic cell

Genes expressed here (6):
- elt-6 (Transcription factor elt-6): WBPaper00040986; WBPaper00004833
- ten-1 (EGF-like domain-containing protein;Teneurin-1;Tox-GHH domain-containing protein): WBPaper00025239
- egl-18 (Putative transcription factor egl-18): WBPaper00004833
- hlh-2 (Helix-loop-helix protein hlh-2): WBPaper00002826
- hcp-3 (Histone H3-like centromeric protein hcp-3): uncertain, WBPaper00005281
- nhr-2 (Nuclear hormone receptor family member nhr-2): uncertain, WBPaper00002779

Genes expressed here: WBPaper00040986 (32):
sup-37, saeg-2, sdz-28, die-1, sma-9, cep-1, ceh-41, pal-1, moe-3, fkh-4, dpl-1, eef-1A.1, nob-1, egl-27, madf-10, ceh-21, ceh-36, irx-1, cdc-5L, C25D7.10, mir-57, nfyb-1, eor-1, R144.3, lin-26,
hlh-3, gadr-1, swsn-7, myrf-2, dhhc-10, pbrm-1, C50F7.5
